Organism: Caenorhabditis elegans
Source: Alliance of Genome Resources curated wild-type expression

Genes expressed here (1):
- lin-42 (PAS domain-containing protein;Period protein homolog lin-42): (Nematoda Life Stage, in situ reporter) PMID:10550049

Structure: V2R.pppp
post-embryonic cell of pedigree V2R.pppp
Identifier: WBbt:0007417
Parent terms: is a post-embryonic cell
